Pathway: Aspartate Metabolism
Species: Rattus norvegicus
Database: SMPDB, Enrichment Map gene sets
Identifier: SMP0000067
Note: members projected from human orthologs

Genes (12):
- Abat (4-aminobutyrate aminotransferase)
- Adsl (adenylosuccinate lyase)
- Asl (argininosuccinate lyase)
- Asns (asparagine synthetase (glutamine-hydrolyzing))
- Aspa (aspartoacylase)
- Asrgl1 (asparaginase and isoaspartyl peptidase 1)
- Ass1 (argininosuccinate synthase 1)
- Cad (carbamoyl-phosphate synthetase 2, aspartate transcarbamylase, and dihydroorotase)
- Dars1 (aspartyl-tRNA synthetase 1)
- Ddo (D-aspartate oxidase)
- Gad1 (glutamate decarboxylase 1)
- Nars1 (asparaginyl-tRNA synthetase 1)
